Organism: Mus musculus
Source: miEAA, GO Annotations indirect mature

microRNAs (40):
- mmu-miR-9-5p
- mmu-miR-200b-3p
- mmu-miR-499-5p
- mmu-miR-20b-5p
- mmu-miR-329-3p
- mmu-miR-31-5p
- mmu-miR-122-5p
- mmu-miR-150-5p
- mmu-miR-185-5p
- mmu-miR-340-5p
- mmu-miR-200a-3p
- mmu-miR-106b-5p
- mmu-miR-34a-5p
- mmu-miR-124-3p
- mmu-miR-17-5p
- mmu-miR-381-3p
- mmu-miR-146a-5p
- mmu-miR-17-3p
- mmu-miR-1943-5p
- mmu-miR-3065-5p
- mmu-miR-362-3p
- mmu-miR-200c-3p
- mmu-miR-33-5p
- mmu-miR-93-5p
- mmu-miR-126a-3p
- mmu-miR-29b-3p
- mmu-miR-429-3p
- mmu-miR-539-3p
- mmu-miR-324-3p
- mmu-miR-20a-5p
- mmu-miR-34b-5p
- mmu-miR-106a-5p
- mmu-miR-181a-5p
- mmu-miR-466i-3p
- mmu-miR-3473a
- mmu-miR-466f-3p
- mmu-miR-16-5p
- mmu-miR-882
- mmu-miR-141-3p
- mmu-miR-15a-5p

microRNA set: vascular endothelial growth factor receptor signaling pathway (GO:0048010)
